Organism: Caenorhabditis elegans
Source: Alliance of Genome Resources disease annotations
Evidence codes: IEA electronic annotation

Associated genes (5):
- gln-1 (glutamine synthetase): implicated via orthology, IEA based on GLUL (Hsa)
- gln-2 (putative glutamine synthetase): implicated via orthology, IEA based on GLUL (Hsa)
- gln-3 (Glutamine synthetase;glutamine synthetase): implicated via orthology, IEA based on GLUL (Hsa)
- gln-5 (glutamine synthetase): implicated via orthology, IEA based on GLUL (Hsa)
- gln-6 (glutamine synthetase): implicated via orthology, IEA based on GLUL (Hsa)

Disease: developmental and epileptic encephalopathy 116
A developmental and epileptic encephalopathy characterized by severe developmental delay, seizures, and white matter abnormalities but normal plasma and cerebrospinal fluid biochemistry that has material basis in heterozygous mutation in the GLUL gene on chromosome 1q25.3.
Identifier: DOID:0070545
Synonyms: DEE116; GLUTAMINE SYNTHETASE STABILIZATION DISORDER
Parent terms: is a autosomal dominant disease; is a developmental and epileptic encephalopathy; is a amino acid metabolic disorder
